# cell motility involved in cerebral cortex radial glia guided migration

Organism: Rattus norvegicus
Source: Gene Ontology annotations
Aspect: biological process
Evidence codes: ISO sequence orthology; ISS sequence or structural similarity

The movement of a cell along the process of a radial glial cell involved in cerebral cortex glial-mediated radial migration.

Genes annotated directly (1):
- Dab2ip (DAB2 interacting protein): involved in, ISS; ISO

Further genes annotated to more specific terms (5):
Sun2, Get4, Srgap2, Sun1, Syne2

Identifier: GO:0021814
Synonyms: cell locomotion involved in cerebral cortex glial-mediated radial migration
Parent terms: is a cell motility; part of cerebral cortex radial glia-guided migration
Child terms with annotated genes: modulation of microtubule cytoskeleton involved in cerebral cortex radial glia guided migration (5)
